dihydrolipoyl dehydrogenase complex
Homo sapiens, Harmonizome dataset GO Cellular Component Annotations 2015

A protein complex that possesses alpha-ketoglutarate dehydrogenase activity. (Gene Ontology, GO_0045240)

Link: http://amigo.geneontology.org/amigo/term/GO:0045240
Set type: cellular component

Genes (8):
- BCKDK (branched chain keto acid dehydrogenase kinase)
- DBT (dihydrolipoamide branched chain transacylase E2)
- DLST (dihydrolipoamide S-succinyltransferase)
- BCKDHB (branched chain keto acid dehydrogenase E1 subunit beta)
- DHTKD1 (dehydrogenase E1 and transketolase domain containing 1)
- OGDHL (oxoglutarate dehydrogenase L)
- BCKDHA (branched chain keto acid dehydrogenase E1 subunit alpha)
- OGDH (oxoglutarate dehydrogenase)
